Organism: Homo sapiens
Source: Harmonizome dataset Pathway Commons Protein-Protein Interactions
Set type: interacting protein
Association: protein-protein associations from low-throughput or high-throughput protein-protein interaction data
Measurement: association by data aggregation

Genes (42):
- PLG (plasminogen)
- BRAF (B-Raf proto-oncogene, serine/threonine kinase)
- GRIN2D (glutamate ionotropic receptor NMDA type subunit 2D)
- RALA (RAS like proto-oncogene A)
- TM7SF2 (transmembrane 7 superfamily member 2)
- BCAR1 (BCAR1 scaffold protein, Cas family member)
- RASSF5 (Ras association domain family member 5)
- RUNDC3A (RUN domain containing 3A)
- CRK (CRK proto-oncogene, adaptor protein)
- RASIP1 (Ras interacting protein 1)
- NEDD4 (NEDD4 E3 ubiquitin protein ligase)
- FNTA (farnesyltransferase, CAAX box, subunit alpha)
- AFDN (afadin, adherens junction formation factor)
- GRIN1 (glutamate ionotropic receptor NMDA type subunit 1)
- FNTB (farnesyltransferase, CAAX box, subunit beta)
- RAPGEF4 (Rap guanine nucleotide exchange factor 4)
- ACVR1 (activin A receptor type 1)
- RRP9 (ribosomal RNA processing 9, U3 small nucleolar RNA binding protein)
- MAP4K4 (mitogen-activated protein kinase kinase kinase kinase 4)
- ARHGAP29 (Rho GTPase activating protein 29)
- RGS14 (regulator of G protein signaling 14)
- RALGDS (ral guanine nucleotide dissociation stimulator)
- GABARAPL2 (GABA type A receptor associated protein like 2)
- RAF1 (Raf-1 proto-oncogene, serine/threonine kinase)
- RPTOR (regulatory associated protein of MTOR complex 1)
- RAPGEF1 (Rap guanine nucleotide exchange factor 1)
- UBC (ubiquitin C)
- TGFBR1 (transforming growth factor beta receptor 1)
- TNIK (TRAF2 and NCK interacting kinase)
- SMAD1 (SMAD family member 1)
- FKBP2 (FKBP prolyl isomerase 2)
- RAPGEF5 (Rap guanine nucleotide exchange factor 5)
- CRKL (CRK like proto-oncogene, adaptor protein)
- RAPGEF6 (Rap guanine nucleotide exchange factor 6)
- MINK1 (misshapen like kinase 1)
- FTL (ferritin light chain)
- EEF1A1 (eukaryotic translation elongation factor 1 alpha 1)
- RAPGEF3 (Rap guanine nucleotide exchange factor 3)
- ELAVL1 (ELAV like RNA binding protein 1)
- BMPR1B (bone morphogenetic protein receptor type 1B)
- ENSA (endosulfine alpha)
- SERPINA1 (serpin family A member 1)

Set: RAP2A
RAP2A, member of RAS oncogene family.  (NCBI Entrez Gene Database, 5911)
Link: http://www.ncbi.nlm.nih.gov/gene/5911
